dipeptide uniporter activity
Mus musculus, Gene Ontology annotations

Catalysis of the transport of a dipeptide across a membrane; transport is independent of the movement of any other molecular species.

Identifier: GO:0160178
Parent terms: is a uniporter activity; is a dipeptide transmembrane transporter activity
Aspect: molecular function
Evidence codes: IEA electronic annotation; ISO sequence orthology; ISS sequence or structural similarity

Genes annotated directly (1):
- Mfsd1 (major facilitator superfamily domain containing 1): enables, ISS (has input CHEBI:191202; has start location lysosomal lumen; has target end location cytosol); IEA; ISO
